Cribrinopsis japonica: curated Gene Ontology annotations
Source: UniProt-GOA
Evidence codes: ISS sequence or structural similarity

nematocyst (cellular component, GO:0042151)
- A0A2Z5Z9X0 (Deep-sea actinoporin Cjtox I): located in, ISS
- A0A2Z5Z9H5 (Deep sea actinoporin Cjtox II): located in, ISS
